L-fucose catabolic process
Escherichia coli K-12, Gene Ontology annotations

The chemical reactions and pathways resulting in the breakdown of L-fucose (6-deoxy-Lgalactose).

Identifier: GO:0042355
Synonyms: L-fucose breakdown; L-fucose catabolism; L-fucose degradation
Parent terms: is a hexose catabolic process; is a L-fucose metabolic process
Aspect: biological process
Evidence codes: IBA biological aspect of ancestor; IEA electronic annotation; IEP expression pattern; IMP mutant phenotype

Genes annotated directly (6):
- fucK (L-fuculokinase): acts upstream of or within, IMP PMID:4928018 | involved in, IBA; IEA
- lldD (L-lactate dehydrogenase): involved in, IEP PMID:4595205
- fucA (L-fuculose-phosphate aldolase): acts upstream of or within, IMP PMID:4928018 | involved in, IBA; IEA
- aldA (aldehyde dehydrogenase A): acts upstream of or within, IEP PMID:181364
- fucO (L-1,2-propanediol oxidoreductase): acts upstream of or within, IMP PMID:17709419
- fucI (L-fucose isomerase): acts upstream of or within, IMP PMID:4928018 | involved in, IEA; IBA
